GO term: tryptophan transport
Species: Saccharomyces cerevisiae S288C
Database: Gene Ontology annotations
Description: The directed movement of tryptophan, 2-amino-3-(1H-indol-3-yl)propanoic acid, into, out of or within a cell, or between cells, by means of some agent such as a transporter or pore.
Identifier: GO:0015827
Parent terms: is a amino acid transport; is a aromatic amino acid transport
Aspect: biological process
Evidence codes: IGI genetic interaction; IMP mutant phenotype

Genes annotated directly (2):
- TAT1 (amino acid transporter TAT1): involved in, IGI with TRP1 PMID:7523855; IGI with TAT2 PMID:7523855
- TAT2 (aromatic amino acid transmembrane transporter TAT2): involved in, IMP PMID:35031272; IMP PMID:7523855
